Curated Gene Ontology annotations of one organism
Evidence codes: EXP inferred from experiment

geranylgeranyl diphosphate synthase activity (molecular function, GO:0004311)
- tndC (Bifunctional type I diterpene synthase tndC): enables, EXP PMID:36126322

Organism: Aspergillus flavipes
